microRNA set: POM121
Species: Homo sapiens
Database: miEAA, miRTarBase mature

microRNAs (19):
hsa-miR-92b-3p hsa-miR-218-5p hsa-miR-222-3p hsa-miR-769-3p hsa-miR-484 hsa-miR-1-3p hsa-miR-646 hsa-miR-30c-5p hsa-miR-423-3p hsa-miR-3684 hsa-miR-877-3p hsa-miR-4257 hsa-miR-328-3p hsa-miR-98-5p hsa-miR-320a-3p hsa-miR-652-3p hsa-let-7b-5p hsa-miR-6847-5p hsa-miR-140-3p
